Organism: Rattus norvegicus
Source: Gene Ontology annotations
Aspect: biological process
Evidence codes: IEA electronic annotation

Genes annotated directly (1):
- Src (SRC proto-oncogene, non-receptor tyrosine kinase): involved in, IEA

Further genes annotated to more specific terms (103):
Adcy10, Adcyap1r1, Adra1b, Akt1, Akt2, App, Arnt, Arpp19, Avpr1a, Avpr1b, C1qtnf2, Cd36, Cd36l1, Creb1, Cry1, Ctdspl2, Cyp2j4, Ddb1, Dgat2, Dyrk2, Egf, Epm2aip1, Esrrb, Foxo1, Gcg,
Gck, Gpd1, Gper1, Gpld1, Gpt, Has2, Hif1a, Hmgb1, Hnf4a, Htr2a, Ifng, Igf1, Igf2, Ins2, Insr, Irs1, Irs2, Kat2a, Kat2b, Lhcgr, LOC134486712, Mas1, Mif, Mlxipl, Mup4l1,
Myc, Myh9, Nfkb1, Nnmt, Ntsr1, Oprm1, P2rx7, P2ry1, P2ry6, Pdgfb, Pfkfb1, Phka1, Phkb, Phkg2, Plcd1, Pmaip1, Pou1f1, Ppara, Ppargc1a, Ppp1ca, Ppp1r3b, Ppp1r3e, Ppp1r3g, Ppp4r3a, Ppp4r3b,
Prkaa1, Prkaa2, Prkaca, Prkag1, Prkag2, Prkag3, Prxl2c, Psen1, Ptafr, Ptger4, Pth, Pth1r, Ptpn2, Rgn, Sirt1, Sirt7, Slc25a12, Slc45a3, Slc4a4, Snca, Sorbs1, Stk11, Supt20h, Tcf7l2, Tox4,
Uchl1, Wdr5, Zbtb20

GO term: positive regulation of carbohydrate metabolic process
Any process that activates or increases the frequency, rate or extent of the chemical reactions and pathways involving carbohydrate.
Identifier: GO:0045913
Synonyms: positive regulation of carbohydrate metabolism; up regulation of carbohydrate metabolic process; up-regulation of carbohydrate metabolic process; upregulation of carbohydrate metabolic process
Parent terms: is a regulation of carbohydrate metabolic process; is a positive regulation of metabolic process
Regulates: positively regulates carbohydrate metabolic process
Child terms with annotated genes: positive regulation of glucose metabolic process (69); positive regulation of glycolytic process (24); positive regulation of inositol phosphate biosynthetic process (15); positive regulation of hyaluronan biosynthetic process (5)
